GO term: regulation of cardiac muscle hypertrophy
Species: Homo sapiens
Database: Gene Ontology annotations
Description: Any process that modulates the rate, frequency or extent of the enlargement or overgrowth of all or part of the heart due to an increase in size (not length) of individual cardiac muscle fibers, without cell division.
Identifier: GO:0010611
Parent terms: is a regulation of muscle hypertrophy; is a regulation of muscle adaptation
Regulates: regulates cardiac muscle hypertrophy
Child terms with annotated genes: positive regulation of cardiac muscle hypertrophy (34); negative regulation of cardiac muscle hypertrophy (40); regulation of cardiac muscle hypertrophy in response to stress (19)
Aspect: biological process
Evidence codes: IBA biological aspect of ancestor; IEA electronic annotation; IMP mutant phenotype; ISS sequence or structural similarity

Genes annotated directly (2):
- BMP10 (bone morphogenetic protein 10): involved in, IEA
- LMCD1 (LIM and cysteine rich domains 1): involved in, IMP PMID:20026769; IBA; IEA

Shown not to apply (1):
MIR20A

Further genes annotated to more specific terms (69):
- MIR1-1 (microRNA 1-1)
- MTPN (myotrophin)
- MIR34B (microRNA 34b)
- NOTCH1 (notch receptor 1)
- PPARA (peroxisome proliferator activated receptor alpha)
- TOMM70 (translocase of outer mitochondrial membrane 70)
- NR4A3 (nuclear receptor subfamily 4 group A member 3)
- MIR34C (microRNA 34c)
- SMAD4 (SMAD family member 4)
- GLRX3 (glutaredoxin 3)
- IGF1 (insulin like growth factor 1)
- SMAD3 (SMAD family member 3)
- TRPC3 (transient receptor potential cation channel subfamily C member 3)
- YY1 (YY1 transcription factor)
- TNFRSF1B (TNF receptor superfamily member 1B)
- PAK1 (p21 (RAC1) activated kinase 1)
- ERRFI1 (ERBB receptor feedback inhibitor 1)
- ATP2B4 (ATPase plasma membrane Ca2+ transporting 4)
- ACACB (acetyl-CoA carboxylase beta)
- ADRA1A (adrenoceptor alpha 1A)
- HAND2 (heart and neural crest derivatives expressed 2)
- PPARG (peroxisome proliferator activated receptor gamma)
- MEF2A (myocyte enhancer factor 2A)
- ADCY10 (adenylate cyclase 10)
- MIR208A (microRNA 208a)
- STUB1 (STIP1 homology and U-box containing protein 1)
- ARRB2 (arrestin beta 2)
- P2RX4 (purinergic receptor P2X 4)
- TRIM63 (tripartite motif containing 63)
- ADRA1B (adrenoceptor alpha 1B)
- RGS4 (regulator of G protein signaling 4)
- CAV3 (caveolin 3)
- FOXO1 (forkhead box O1)
- GATA5 (GATA binding protein 5)
- MIR25 (microRNA 25)
- MIR19A (microRNA 19a)
- AKAP6 (A-kinase anchoring protein 6)
- LMNA (lamin A/C)
- JUND (JunD proto-oncogene, AP-1 transcription factor subunit)
- ROCK1 (Rho associated coiled-coil containing protein kinase 1)
- CTDP1 (CTD phosphatase 1)
- MIR17 (microRNA 17)
- MRGPRD (MAS related GPR family member D)
- MIR145 (microRNA 145)
- APLNR (apelin receptor)
- MIR19B1 (microRNA 19b-1)
- GSK3A (glycogen synthase kinase 3 alpha)
- MIR199B (microRNA 199b)
- PARP1 (poly(ADP-ribose) polymerase 1)
- TWF1 (twinfilin actin binding protein 1)
- MIR20A (microRNA 20a)
- TNFRSF1A (TNF receptor superfamily member 1A)
- AGT (angiotensinogen)
- MLIP (muscular LMNA interacting protein)
- ROCK2 (Rho associated coiled-coil containing protein kinase 2)
- CAMK2D (calcium/calmodulin dependent protein kinase II delta)
- IL6ST (interleukin 6 cytokine family signal transducer)
- PDE9A (phosphodiesterase 9A)
- RGS2 (regulator of G protein signaling 2)
- G6PD (glucose-6-phosphate dehydrogenase)
- MIR133A1 (microRNA 133a-1)
- MIR199A1 (microRNA 199a-1)
- PRKCA (protein kinase C alpha)
- CERS1 (ceramide synthase 1)
- SLC9A1 (solute carrier family 9 member A1)
- MIR21 (microRNA 21)
- FOXP1 (forkhead box P1)
- MIR214 (microRNA 214)
- EDN1 (endothelin 1)
